# exopeptidase activity

Organism: Sus scrofa
Source: Gene Ontology annotations
Aspect: molecular function
Evidence codes: IEA electronic annotation

Catalysis of the hydrolysis of a peptide bond not more than three residues from the N- or C-terminus of a polypeptide chain, in a reaction that requires a free N-terminal amino group, C-terminal carboxyl group or both.

Genes annotated directly: enables, IEA (4):
ACE, DPEP2, RCE1, TPP2

Further genes annotated to more specific terms (85):
- MMP16 (matrix metallopeptidase 16)
- CPA6 (carboxypeptidase A6)
- PEPD (peptidase D)
- TRHDE (thyrotropin releasing hormone degrading enzyme)
- LOC100515049
- BLMH (bleomycin hydrolase)
- CPB2 (carboxypeptidase B2)
- NPEPPS (aminopeptidase puromycin sensitive)
- ACTMAP (actin maturation protease)
- ADAM10 (ADAM metallopeptidase domain 10)
- SCPEP1 (serine carboxypeptidase 1)
- A0A5G2RA26
- CPA1 (carboxypeptidase A1)
- MINDY1 (MINDY lysine 48 deubiquitinase 1)
- LVRN (laeverin)
- AGBL3 (AGBL carboxypeptidase 3)
- ADAM17 (ADAM metallopeptidase domain 17)
- HPN (hepsin)
- CTSZ (cathepsin Z)
- SCRN3 (secernin 3)
- CPA2 (carboxypeptidase A2)
- PRCP (prolylcarboxypeptidase)
- CPD (carboxypeptidase D)
- FOLH1B (folate hydrolase 1B)
- CPXM1 (carboxypeptidase X, M14 family member 1)
- CPE (carboxypeptidase E)
- ERAP2 (endoplasmic reticulum aminopeptidase 2)
- CPQ (carboxypeptidase Q)
- LOC100513961 (carboxypeptidase A5)
- METAP1 (methionyl aminopeptidase 1)
- CTSA (cathepsin A)
- CTSH (cathepsin H)
- ERAP1 (endoplasmic reticulum aminopeptidase 1)
- PLBD1 (phospholipase B domain containing 1)
- ACE2 (angiotensin converting enzyme 2)
- CNDP2 (carnosine dipeptidase 2)
- APEH (acylaminoacyl-peptide hydrolase)
- PRSS16 (serine protease 16)
- CPXM2 (carboxypeptidase X, M14 family member 2)
- RNPEP (arginyl aminopeptidase)
- LNPEP (leucyl and cystinyl aminopeptidase)
- NAALAD2 (N-acetylated alpha-linked acidic dipeptidase 2)
- VASH1 (vasohibin 1)
- ENPEP (glutamyl aminopeptidase)
- XPNPEP3 (X-prolyl aminopeptidase 3)
- CNDP1 (carnosine dipeptidase 1)
- DPP4 (dipeptidyl peptidase 4)
- MINDY2 (MINDY lysine 48 deubiquitinase 2)
- XPNPEP2 (X-prolyl aminopeptidase 2)
- CPO (carboxypeptidase O)
- FAP (fibroblast activation protein alpha)
- CPZ (carboxypeptidase Z)
- AGBL5 (AGBL carboxypeptidase 5)
- LTA4H (leukotriene A4 hydrolase)
- TPP1 (tripeptidyl peptidase 1)
- DPP7 (dipeptidyl peptidase 7)
- CPN1 (carboxypeptidase N subunit 1)
- RNPEPL1 (arginyl aminopeptidase like 1)
- AGBL2 (AGBL carboxypeptidase 2)
- NUDT16 (nudix hydrolase 16)
- LAP3 (leucine aminopeptidase 3)
- MATCAP1 (microtubule associated tyrosine carboxypeptidase 1)
- NAALADL1 (N-acetylated alpha-linked acidic dipeptidase like 1)
- METAP1D (methionyl aminopeptidase type 1D, mitochondrial)
- DPP9 (dipeptidyl peptidase 9)
- ERMP1 (endoplasmic reticulum metallopeptidase 1)
- CPVL (carboxypeptidase vitellogenic like)
- DPEP1 (dipeptidase 1)
- DPP8 (dipeptidyl peptidase 8)
- SCRN2 (secernin 2)
- CPM (carboxypeptidase M)
- PM20D2 (peptidase M20 domain containing 2)
- AGBL1 (AGBL carboxypeptidase 1)
- CPB1 (carboxypeptidase B1)
- JMJD7 (jumonji domain containing 7)
- MMP14 (matrix metallopeptidase 14)
- DPP3 (dipeptidyl peptidase 3)
- DNPEP (aspartyl aminopeptidase)
- AGTPBP1 (ATP/GTP binding carboxypeptidase 1)
- A0A287B822
- METAP2 (methionyl aminopeptidase 2)
- XPNPEP1 (X-prolyl aminopeptidase 1)
- SCRN1 (secernin 1)
- ANPEP (alanyl aminopeptidase, membrane)
- CTSC (cathepsin C)

Identifier: GO:0008238
Parent terms: is a peptidase activity
Child terms with annotated genes: aminopeptidase activity (29); carboxypeptidase activity (35); metalloexopeptidase activity (57); dipeptidyl-peptidase activity (8); peptidyl-dipeptidase activity (3); dipeptidase activity (13); cysteine-type exopeptidase activity (8); serine-type exopeptidase activity (11)
